DisGeNET
Organism: Homo sapiens
Source: Enrichr
Each entry lists genes associated with a disease.

POMC, LINC01194, CYP11B2, CYP21A2, CYP11B1 (11-Beta-hydroxylase deficiency)
SIN3A, SUMO3, CSK, NEIL1, PML (15q24 Microdeletion)
IGF1, HTC2, INS, SHANK3, SHANK2 (22q13.3 Deletion Syndrome)
POMC, LINC01194, HSD17B3, HSD3B2, GLYAT, CHST3 (3 beta-Hydroxysteroid dehydrogenase deficiency)
IGHG3, F2, HADH, F5, PRH2 (3-Hydroxyacyl-CoA Dehydrogenase Deficiency)
ATRN, MICOS13, DMPK, OPA1, OPA3, SERAC1, TAFAZZIN (3-Methylglutaconic aciduria type 3)
PER2, MCCC1, MCCC2, MED17, MCC (3-methylcrotonyl CoA carboxylase 1 deficiency)
NPPC, SPAG8, NPR2, GDF5, IGF1 (ACROMESOMELIC DYSPLASIA, MAROTEAUX TYPE)
POMC, CRH, AVPR1B, NR3C1, PAK3, GHSR (ACTH Syndrome, Ectopic)
PIK3CB, PIK3R1, PIK3CA, PTEN, PIK3CD, PIK3CG (ACTIVATED PI3K-DELTA SYNDROME)
UVRAG, NECTIN1, DHRS3, EEC1, RPE65, CKAP4, TP63 (ADULT SYNDROME)
PRRT2, DLX2, FOXC1, GSEC, FOXJ1, PITX2, DCPS, HMGN2 (AL-RAQAD SYNDROME)
OCA2, SLC45A2, ABCC6, ENPP1, TYR (ARTERIAL CALCIFICATION, GENERALIZED, OF INFANCY, 2)
MYH3, TNNT3, TPM2, TNNI2, NALCN, MYBPC1, FBN2 (ARTHROGRYPOSIS, DISTAL, TYPE 1)
ARSA, TBXA2R, CYSLTR1, ALOX5, ALOX5AP, HLA-DPB1, LTC4S (ASA intolerant asthma)
PCNA, SETX, H2AX, NBN, ATM, NLRP2, MRE11, RAD50 (ATAXIA-TELANGIECTASIA-LIKE DISORDER)
SNAP25, NTF3, TPM1, PITX2, CCN1 (ATRIAL SEPTAL DEFECT 1)
BMP4, GYPB, FOXC1, GYPA, GYPE, FLNA, PITX3 (AXENFELD-RIEGER SYNDROME, TYPE 3)
ABCC8, ABCC11, CD40LG, MMP9, S100A9, S100A8 (Abdominal sepsis)
GNB3, NBR1, PRNP, TNF, TRPV1, MUC16, TNFRSF1A (Abdominal symptom)
SKI, CYP27B1, MAP2K2, VDR, FRG1, SMCHD1, NF1, GYG1 (Abdominal wall muscle weakness)
CHRNB2, ATXN7, TTPA, PMP22, ABAT (Abnormal Deep Tendon Reflex)
GLE1, HADHB, PMM2, FLT4, PKLR, HADHA, MRPS22, ALG1 (Abnormal amniotic fluid)
MTMR2, DIAPH3, EDNRB, MYH3, OPA1, ERCC8, ERCC6, NDRG1 (Abnormal auditory evoked potential)
CCDC39, RSPH4A, NME8, DNAL1, DNAAF5 (Abnormal ciliary motility)
CUL4B, ARX, TWIST2, FREM1, SMARCA2, UBR1 (Abnormal hair pattern)
LMNA, WRN, PPP2R1A, STAMBP, UBE2A (Abnormal hair whorl)
ATP6V1A, ATP6V1E1, RFT1, DOLK, COG1, ATP6V0A2 (Abnormal isoelectric focusing of serum transferrin)
EMG1, GHR, NT5E, PTPN11, LBR (Abnormal joint morphology)
MFRP, TTC8, PDE6B, ZNF513, CACNA1F (Abnormal light- and dark-adapted electroretinogram)
EDNRB, EDN3, SMPD1, NDP, SOX10, DPM1 (Abnormal macular morphology)
DYNC2H1, DYNC2I1, CTSK, LBR, IFT80, WDR35, DYNC2I2 (Abnormal maturation of the pelvis bone)
DYNC2H1, DYNC2I1, CTSK, LBR, IFT80, WDR35, DYNC2I2 (Abnormal pelvis bone ossification)
GFI1B, STIM1, NLRP3, NLRC4, ORAI1, FERMT3 (Abnormal platelets)
ZNF365, P2RY11, MOG, TNFSF4, HLA-DQB1, CTSH, HCRT, HLA-DRB1 (Abnormal rapid eye movement sleep)
CASR, TMEM216, ELP1, MYO5B, STX3 (Abnormal renal function)
APP, TOMM40, ABCA7, CAMTA1, PSEN1, PSEN2, SORL1, TREM2 (Abnormal social behavior)
APP, TOMM40, ABCA7, CAMTA1, PSEN1, PSEN2, SORL1, TREM2 (Abnormal social interactions)
CATSPER2, DCAF17, LHB, MIR122, STRC, ATM (Abnormal sperm development)
CATSPER2, DCAF17, LHB, STRC, ATM (Abnormal spermatogenesis)
